Organism: Rattus norvegicus
Source: Gene Ontology annotations
Aspect: cellular component
Evidence codes: IBA biological aspect of ancestor; IEA electronic annotation; ISO sequence orthology

Genes annotated directly (4):
- Syce2: located in, IEA; ISO
- Syce3: is active in, IBA | located in, IEA; ISO
- Sycp1 (synaptonemal complex protein 1): is active in, IBA | located in, ISO
- Tex11 (testis expressed 11): is active in, IBA | located in, ISO

Genes annotated directly: located in, ISO (4):
Incenp, Six6os1, Syce1, Tex12

GO term: central element
A structural unit of the synaptonemal complex found between the lateral elements.
Identifier: GO:0000801
Parent terms: is a cellular anatomical structure; part of synaptonemal complex
